alpha-(1->3)-fucosyltransferase activity
Sus scrofa, Gene Ontology annotations

Catalysis of the transfer of an L-fucosyl group from GDP-beta-L-fucose to an acceptor molecule to form an alpha-(1->3) linkage.

Identifier: GO:0046920
Synonyms: alpha(1,3)-fucosyltransferase activity; alpha-(1,3)-fucosyltransferase activity; alpha-1,3-fucosyltransferase activity
Parent terms: is a fucosyltransferase activity
Child terms with annotated genes: 4-galactosyl-N-acetylglucosaminide 3-alpha-L-fucosyltransferase activity (4)
Aspect: molecular function
Evidence codes: IBA biological aspect of ancestor; IEA electronic annotation

Genes annotated directly (5):
- FUT9 (fucosyltransferase 9): enables, IEA
- POFUT4 (protein O-fucosyltransferase 4): enables, IEA; IBA
- FUT4 (fucosyltransferase 4): enables, IEA
- FUT7 (fucosyltransferase 7): enables, IEA
- POFUT3 (protein O-fucosyltransferase 3): enables, IEA; IBA

Further genes annotated to more specific terms (1):
LOC100513844
